Organism: Mus musculus
Source: MSigDB 2026.2.Mm, Mammalian Phenotype Ontology

Members (8):
Gpx1, Mir144, Nfe2l2, Gpx3, Aifm1, Lrp2, Mir451a, Cat

Set: MP_ABNORMAL_PEROXIDASE_ACTIVITY
anomaly in the ability to catalyze the reaction: donor + hydrogen peroxide = oxidized donor + 2 H2O
Exact source: MP:0012579
